hsa-miR-106a-3p
Homo sapiens, DIANA-TarBase v9

Targets supported by HITS-CLIP (355):
SLC12A2, ZNF536, LRBA, AKAP9, UBE2Q1, FLAD1, NSF, CGNL1, PTAR1, MAST4, LUZP1, GNA13, TLE4, UBL3, SCN2A, EEF1D, NUP205, SCN8A, ACO2, ZFX, MTMR4, COLGALT2, ZC3H15, KCNQ2, IFT57,
COPB1, SBDS, UBR7, SCAPER, BTBD8, CCT2, DGKB, DDX42, FMNL1, SEC61A1, PTCHD1, GTF2I, ATP6V0C, RAB22A, NOVA1, PIKFYVE, TIAM1, CRIM1, TIMELESS, GRIA1, DNAAF9, RETREG1, DDX17, SPTLC2, PIK3R1,
CCNT2, TDRD7, METAP2, CACNG3, FAM8A1, LTBP4, TSFM, ARHGAP21, LRP1B, TBC1D30, YTHDF3, MEF2A, SEPTIN7, CCND1, PHF10, BANP, KMT2C, AHCYL2, ETF1, ZNF207, KIFAP3, PDZRN3, OPTN, HEATR5B, SLC9B2,
SEPTIN2, APOB, PRRC1, PKIB, JPH1, ENSG00000288591, MARCHF1, CADPS2, GOLM2, INPP5F, MAPRE2, ARL8B, TTBK2, FAM219A, ZDHHC14, CSRNP3, PCDH17, BBS10, ENSG00000288640, ZNF24, SSB, MTHFD2, PRR12, USP12, USP34,
SCYL2, RYR2, ARPC5, RIF1, ZNF326, ERBIN, VIP, ANKHD1, HCFC1, HECTD4, CNTNAP2, TIMCC, MARF1, DIP2C, POU3F4, APC, RYBP, HERC1, FSTL1, SCAF8, MEF2C, USO1, GTF3C3, OSBPL11, TP53BP1,
BLOC1S5-TXNDC5, LINGO2, IFRD1, FASTKD1, SLC4A4, CHL1, FBXL5, ACOX1, ATR, SH3BGRL, MTMR2, ZNF318, RANGAP1, DIRAS2, TYW3, MARK1, ZBTB10, ENSG00000257921, BMPER, MOSPD2, RSBN1L, FUBP1, SHOC2, MALT1, ARFIP2,
PURA, SLC31A1, USP4, ALDH1L1, SLC8A1, DHDDS, PECAM1, PHF21A, DPYSL2, HACE1, SH3PXD2A, FEM1B, FAM135A, CCAR1, TET2, BTBD10, UTRN, NDUFAF4, ADAM23, LRRC8B, SUZ12, RO60, MAGED1, EMC2, TM9SF2,
TBC1D12, STUM, ADAM22, HOOK3, SEC31A, KIF20B, SEC24C, ARPC4, EIF1B, NPAT, TLN1, PEX5L, ABCD3, APBB3, USP8, MEGF10, ENSG00000288683, EPHA7, ANKHD1-EIF4EBP3, CIC, RBCK1, USP27X, ZMYM2, USP10, CDC5L,
GAD1, MET, NDUFS1, DMAC2, FMC1-LUC7L2, CCT3, SRP54, BIVM-ERCC5, SF3B5, RB1CC1, GABBR1, NEUROD6, SPTLC1, UBA3, PIK3CG, EIF3H, TRIO, WDR89, TFG, VPS13D, ANKRD34B, CLTC, ACP1, EEA1, MRPL46,
NCOA7, FAT4, TSC22D2, ZYG11B, TSPYL2, SLC7A14, ENSG00000260272, ACACA, TPR, PCLO, ATP6V1E1, DST, GOLGA5, CCDC88A, NDUFAB1, MBLAC2, KIF15, USP46, PCDH19, SEC24B, EXT2, PER1, CCSER2, RPL6, EPHA4,
PRKAA1, HIPK3, STARD13, POU6F2, KLF12, TAGLN3, RMND5A, NBEA, LARGE1, SH3GL3, ARPC4-TTLL3, CPSF6, QTRT1, STIM2, KPNA1, EEF2, IRS2, TMEM47, ARL4C, SAP130, MAP2, UQCRC1, DHX9, CDK13, MYRIP,
CYFIP2, SCAF11, CLIP1, KIF3B, PTPRF, DNAH9, MARCHF6, SLITRK3, MSI2, AGGF1, PCM1, NIPAL2, NEK10, YTHDF2, PTPN4, FOXG1, FYRD1, PNRC1, ACAT1, SPEN, SAFB, HDAC9, MAP1B, USP11, POLR3B,
DYNLL1, SYMPK, PPM1A, CAP1, GNPTG, ACSL5, UGP2, POLR2B, B4GALT2, TXNDC5, PRPF38B, ARHGEF7, ATP1A2, SEC63, IGF1R, HTR2A, ZDHHC5, ABCB7, TPM3, RAP2A, STX7, RLIM, AGTPBP1, IQGAP1, OSBPL3,
FBXO11, GRIA4, ITGA6, FRY, AGL, LUC7L2, KDM3A, UBA2, DLG2, TRIM23, OGT, MCTP1, TLN2, XPOT, CERS1, DNAH14, ENY2, MED13, CCNG1, DLG1, PANK3, BIVM, COPB2, LARS1, DMXL1,
NPPC, SMAD7, XPO1, PLCL1, PABPC1
